Organism: Mus musculus
Source: Mouse Genome Informatics, Mammalian Phenotype annotations of single-gene genotypes

Genes whose perturbation gives this phenotype (10):
- Nabp2 (nucleic acid binding protein 2): Nabp2<tm1.1Schg>/Nabp2<tm1.1Schg> PMID:23459151
- Rtel1 (regulator of telomere elongation helicase 1): Rtel1<tm2.1Hdin>/Rtel1<tm2.1Hdin> PMID:24115439
- Ube2b (ubiquitin-conjugating enzyme E2B): Ube2b<tm1Jhjh>/Ube2b<tm1Jhjh> PMID:12556476
- Stag1 (STAG1 cohesin complex component): Stag1<Gt(P099A04)Wrst>/Stag1<Gt(P099A04)Wrst> PMID:22415365; Stag1<Gt(P099A04)Wrst>/Stag1<+> PMID:22415365
- Cep63 (centrosomal protein 63): Cep63<Gt(EUCE0251h11)Hmgu>/Cep63<Gt(EUCE0251h11)Hmgu> PMID:26158450
- Fen1 (flap structure specific endonuclease 1): Fen1<tm2.1Bhsh>/Fen1<tm2.1Bhsh> PMID:24608430
- Spdya (speedy/RINGO cell cycle regulator family, member A): Spdya<tm1.1Klad>/Spdya<tm1.1Klad> PMID:28031483
- Dna2 (DNA replication helicase/nuclease 2): Dna2<tm1.1Lzhg>/Dna2<+> PMID:23604072
- Rad21l (RAD21-like (S. pombe)): Rad21l<tm1Amp>/Rad21l<tm1Amp> PMID:21743440
- Slx4 (SLX4 structure-specific endonuclease subunit): Slx4<tm1Jrou>/Slx4<tm1Jrou> PMID:23994477

Further genes annotated to more specific terms (13):
- Ctc1 (CTS telomere maintenance complex component 1)
- Dkc1 (dyskeratosis congenita 1, dyskerin)
- Dot1l (DOT1 like histone lysine methyltransferase)
- Fancc (Fanconi anemia, complementation group C)
- Neil2 (nei like 2 (E. coli))
- Pif1 (PIF1 5'-to-3' DNA helicase)
- Pinx1 (PIN2/TERF1 interacting, telomerase inhibitor 1)
- Pold3 (polymerase (DNA-directed), delta 3, accessory subunit)
- Pot1a (protection of telomeres 1A)
- Terc (telomerase RNA component)
- Tert (telomerase reverse transcriptase)
- Tinf2 (Terf1 (TRF1)-interacting nuclear factor 2)
- Trp53 (transformation related protein 53)

Phenotype: abnormal telomere morphology
any structural anomaly of the terminal repetitive DNA section of a chromosome which is involved in chromosomal replication and senescence, and which protects the end of the chromosome from deterioration
Identifier: MP:0010207
Parent terms: is a abnormal chromosome morphology
Child terms with annotated genes: abnormal telomere length (14)
